Organism: Homo sapiens
Source: Rat Genome Database disease ontology annotations
Evidence codes: IAGP association of genotype and phenotype

Genes annotated directly (1):
- PEX11B (peroxisomal biogenesis factor 11 beta): IAGP from ClinVar; IAGP from OMIM; IAGP from ClinVar PMID:25741868; 1 more

Disease: peroxisome biogenesis disorder 14B
A peroxisome biogenesis disorder that is characterized clinically by mild intellectual disability, congenital cataracts, progressive hearing loss, and polyneuropathy and that has material basis in homozygous mutation in the PEX11B gene on chromosome 1q21.
Identifier: DOID:0081274
Synonyms: PEX11B-RELATED CONDITION; PEX14B
Parent terms: is a autosomal recessive disease; is a Peroxisome Biogenesis Disorder, Complementation Group 14
